GO term: motilin receptor binding
Species: Danio rerio
Database: Gene Ontology annotations
Description: Binding to a motilin receptor.
Identifier: GO:0031788
Parent terms: is a G protein-coupled receptor binding
Aspect: molecular function
Evidence codes: IDA direct assay

Genes annotated directly (1):
- mlnl (motilin-like): enables, IDA PMID:23500008
